Organism: Macaca mulatta
Source: Gene Ontology annotations
Aspect: biological process
Evidence codes: IEA electronic annotation

Genes annotated directly: involved in, IEA (4):
HDAC6, MFN2, OPTN, PRKN

GO term: type 2 mitophagy
The selective autophagy process in which a mitochondrion is degraded by macroautophagy in a process initiated by mitochondrial depolarization (mtDepo) followed by Parkin binding, and ubiquitination of outer membrane proteins, to remove potentially harm-inducing dysfunctional/damaged mitochondria.
Identifier: GO:0061734
Synonyms: Park2-mediated mitophagy in response to mitochondrial depolarization; parkin-mediated mitophagy in response to mitochondrial depolarization; PRKN-mediated mitophagy in response to mitochondrial depolarization
Parent terms: is a mitophagy
